Disease: common variable immunodeficiency
Species: Xenopus laevis
Database: Alliance of Genome Resources disease annotations
Description: An agammaglobulinemia that is characterized by low Ig levels with phenotypically normal B cells that can proliferate but do not develop into Ig-producing cells and that results in insufficient production of antibodies needed to respond to exposure of pathogens.
Identifier: DOID:12177
Synonyms: acquired agammaglobulinemia; acquired hypogammaglobulinemia; common variable agammaglobulinemia; common variable hypogammaglobulinemia; common variable immune deficiency; common variable immunodeficiencies
Parent terms: is a agammaglobulinemia
Child terms with annotated genes: common variable immunodeficiency 3 (1); common variable immunodeficiency 5 (1); common variable immunodeficiency 6 (2); common variable immunodeficiency 8 (2); common variable immunodeficiency 10 (2); common variable immunodeficiency 12 (2); common variable immunodeficiency 13 (2); common variable immunodeficiency 14 (2); autoimmune lymphoproliferative syndrome type 3 (2)
Evidence codes: IEA electronic annotation

Associated genes (8):
- dclre1c.S (DNA cross-link repair 1C S homeolog): implicated via orthology, IEA based on DCLRE1C (Hsa)
- sec61a1.S (Sec61 translocon alpha 1 subunit S homeolog): implicated via orthology, IEA based on SEC61A1 (Hsa)
- il21r.L (interleukin 21 receptor L homeolog): implicated via orthology, IEA based on IL21R (Hsa)
- mbl2.L (mannose binding lectin 2 L homeolog): implicated via orthology, IEA based on MBL2 (Hsa)
- pecam1.L (platelet and endothelial cell adhesion molecule 1 L homeolog): marker via orthology, IEA based on PECAM1 (Hsa)
- sec61a1.L (Sec61 translocon alpha 1 subunit L homeolog): implicated via orthology, IEA based on SEC61A1 (Hsa)
- il21r.S (interleukin 21 receptor S homeolog): implicated via orthology, IEA based on IL21R (Hsa)
- pecam1.S (platelet and endothelial cell adhesion molecule 1 S homeolog): marker via orthology, IEA based on PECAM1 (Hsa)

Further genes annotated to more specific terms (16):
nfkb2.S, lrba.L, prkcd.S, ikzf1.L, irf2bp2.L, nfkb1.L, irf2bp2.S, nfkb2.L, cd81.S, lrba.S, prkcd.L, cd19.L, ikzf1.S, ms4a1.L, nfkb1.S, cd81.L
